Organism: Homo sapiens
Source: ChEA3 tissue library, other lower GI
Content: genes co-expressed with the factor in samples of this tissue

Co-expressed genes (300):
AGO3, SCAF11, HOOK3, ZNF121, GDAP2, SFT2D2, TOGARAM1, PHIP, ZNF292, MMS22L, ZBTB37, SMAD2, TRIP11, PIAS2, ZNF451, ZNF268, MRPL42, ATAD2B, PHC3, RICTOR, EVI5, MDM4, SCAI, INTS6, BDP1,
TRPM7, BRWD1, ZNF562, HERC4, RIF1, NSD3, USF3, NIPBL, ZNF37A, PHF3, ZNF493, PPIP5K2, ICE2, RC3H1, ATR, HACE1, REST, GNAI3, MTAP, MRE11, PLEKHA3, PCM1, CPSF2, PUS7L, RALGAPA1,
ODF2L, PIK3C2A, RO60, ZNF141, REL, SPICE1, CACUL1, CHD1, PTPN4, N4BP2L2, INO80D, SENP6, ZNF780B, EFCAB13, KIAA0586, GTPBP10, DENND4A, ANGEL2, PHF20L1, HELB, RANBP2, MGA, ZNF280D, TRIM13, DNTTIP2,
XRCC2, RP11-536C10.3, SHPRH, ZNF782, MPHOSPH9, ZNF148, WAPL, ATXN3, ZYG11B, MLH3, MAN1A2, LCLAT1, ZNF197, CFAP69, SMG1, RP11-274B21.1, RAPGEF6, ZSCAN30, MED13, QTRT2, ZNF638, ZNF480, USP33, ZBTB44, NAA25,
ZNF91, USP37, UBR3, CPLANE1, LIN7C, KCNV1, SLFN12L, KTN1, TPR, BAZ2B, RUFY2, ZNF780A, ZNF431, RP11-437B10.1, ZNF808, MON2, PIK3C3, RPAP2, MKLN1, KYNU, GOLGB1, RLIM, NPAT, ZNF644, POU5F2,
NHLRC2, ZNF772, VPS13C, VCPIP1, ACVR2B, AQR, ZFYVE16, RBM12B, RNF217, ALPK1, TRIM33, ZBED6, CCDC125, TBL1XR1, PTBP2, ATM, ZNF471, BMPR1A, SNX13, ZNF484, SMCHD1, ZNF678, TYW5, KIAA1958, CFLAR,
ATF7IP, LNPEP, CLN5, UBR5, CRLF3, BPTF, ZNF43, SPATA6L, ZFC3H1, GK5, ZMYM2, ZNF254, PRDM5, ESCO1, AEBP2, KLRD1, N4BP2, ALG10B, SP4, CCNT1, CLOCK, MYO9A, DICER1, HECTD1, ZNF587B,
TET2, OTULIN, DOCK7, ATRX, KLHL28, ZNF81, CLASP2, ZNF675, MAB21L3, FRK, KANSL1L, FER, STAG2, CHML, SBNO1, ZNF594, AVL9, ZNF737, AKAP11, KIAA0825, DGKH, SLC35F5, KLHL24, ERCC6, TEX9,
EIF4E, RLF, WDR3, ZDHHC21, ZNF37BP, AC073052.1, PBRM1, ZNF736, ZZZ3, HBS1L, TAS2R64P, DZIP3, ZNF441, ARFGEF1, ZNF559, PCNX4, DCAF10, DELEC1, ZNF207, ASB3, UNC80, ZC3H11D, UGGT2, PGBD2, VPS50,
SRD5A1, RUFY3, MORC3, SKIC3, ARID2, AC000367.1, FBXL4, TMEM33, MCM9, ZBTB41, ASH1L, RB1CC1, DMXL1, ZNF470, RP11-749H20.3, ZNF347, ZNF841, HTRA4, INTU, NKTR, RASA2, LTN1, RBM15, UBR1, DCP2,
BRWD3, ZNF654, AC092881.1, JMJD1C, ARIH1, PIK3CA, MYLK3, TEX35, XPO4, TASOR, TECRL, CRYBG3, RNF169, ASB4, CARF, ZKSCAN1, TRAPPC3L, PPP1R9A, GPBP1, AKAP10, ATXN7, NEK4, RC3H2, ZNF124, ZNF407,
LHFPL5, USP45, UBA6, FGF13, BRAF, WDPCP, CEP43, AP002962.1, UBE3A, DDHD1, IPO11, UBN2, ZNF17, CYP46A1, ZNF28, FAM241A, GPR137C, ATP7A, USP15, LRIG2, GGNBP1, PSME4, ZNF800, ZFX, PAPOLG

Transcription factor: ZNF264 (zinc finger protein 264)
